Organism: Caenorhabditis elegans
Source: Alliance of Genome Resources disease annotations
Evidence codes: IEA electronic annotation

Associated genes (1):
- pag-3 (Zinc finger protein GFI1 homolog pag-3): implicated via orthology, IEA based on GFI1B (Hsa)

Disease: platelet-type bleeding disorder 17
A blood platelet disease characterized by autosomal dominant inheritance of increased bleeding tendency, gray platelets, thrombocytopenia, thrombasthenia, abnormal megakaryocytes, decreased or absent alpha-granules in platelets, and myelofibrosis that has material basis in heterozygous mutation in the GFI1B gene on chromosome 9q34.
Identifier: DOID:0111049
Synonyms: BDPLT17; GFI1B-RELATED CONDITION; hereditary thrombasthenia-thrombocytopenia
Parent terms: is a autosomal dominant disease; is a thrombocytopenia; is a blood platelet disease; is a Inherited Blood Coagulation Disease
